Relations of Homo sapiens BTG4 in curated interaction databases, through Pathway Commons

BTG4 interacts with RNF19B (BioGRID) [PMID 16709802].